Microvillus
Homo sapiens, Enrichr library Jensen COMPARTMENTS

Set type: proteins located in a subcellular compartment
Resource: http://compartments.jensenlab.org/

Genes (70):
AKR1B1, ANGPT1, ANKS4B, AOC3, AQP5, ATP6V1A, ATP6V1B1, ATP6V1B2, ATP6V1E1, BBS2, CA2, CA9, CBLIF, CD302, CDHR2, CDHR5, CLCA1, CLIC4, CLRN1, CNP, CRB1, CTNNB1, CTSV, DCXR, DPEP1,
ENPP7, ESPN, EXOC4, EZR, FMN2, FOXA1, FSCN1, GRXCR1, GRXCR2, HYAL2, IFT20, IQGAP2, ITGAV, ITGB3, KIF13B, LRRK2, MSN, MUC20, MYO1A, MYO1C, MYO1G, MYO6, MYO7A, MYO7B, NHERF1,
OXTR, PDGFA, PDPN, PDZK1, PLEKHG6, PODXL, PROM1, PROM2, RAPGEF3, RDX, S100P, SCARB1, SLC10A2, SLC27A4, STARD10, TBC1D10A, TEK, USH1C, VCAM1, VIL1
